Organism: Rattus norvegicus
Source: Rat Genome Database disease ontology annotations
Evidence codes: ISO sequence orthology

Genes annotated directly (1):
- Notch2 (notch receptor 2): ISO from ClinVar PMID:21378985

Genes annotated directly: ISO from ClinVar (10):
Tmed9, Amz2, Fcnb, Rapgef1, Dazap1, Vmp1, Klhl6, Slc35a5, Sp4, Sec14l1

Disease: Monoclonal B-Cell Lymphocytosis
Identifier: DOID:9006737
Parent terms: is a Lymphocytosis
